intermediate stratum of PcPD
Mus musculus (genes given as human orthologs), Harmonizome dataset Allen Brain Atlas Adult Mouse Brain Tissue Gene Expression Profiles

Set type: tissue
Association: gene-tissue associations by differential expression of gene across tissues
Measurement: gene expression by in situ hybridization

High expression (750):
MPI, PCGF5, PLCB2, GLI3, MAU2, MCTS1, NPR2, TTC27, AMTN, ASB10, PCDHA5, SLC25A42, KRTDAP, GID4, DCTN2, NPRL3, UBP1, SLC39A11, UCHL3, MARCHF11, MYO1H, ZPLD1, POPDC2, ABHD13, GREM1,
U2SURP, NEK6, C19orf18, CPD, GDPD4, OR4C3, TTC36, AKNAD1, KLHL22, F2R, DTX3, PKIB, ADGRD1, CBLN2, PDAP1, BHLHE23, GPR151, MARCHF9, ERP27, PLA2G4F, PTPRS, OR4M1, UMPS, PPP1R11, TANC2,
MMP28, NEIL1, TRIM36, CYB5D2, DUSP4, STAG2, PCDHB5, VGLL2, KCNJ11, RASGRP3, SLC25A34, SLC10A2, GNAT2, DCAF13, LPAR1, DENND4C, CAPN13, PTCHD3, DDX41, CDHR5, ELFN1, PRKCQ, DNAJC4, NALCN, CWF19L2,
WFDC5, PIGB, STK32B, PCNX4, CDR2L, NAALADL2, WRAP73, RTP2, MGAT4C, GPBP1, SLC6A14, OR6N1, IFT70B, MPZL3, NLRC5, TNFRSF13C, SCML4, ATXN7L2, YWHAG, MMP10, MIB2, CXorf66, TCEANC, CDA, PRDM1,
MYO3B, ST18, PAPSS2, DNHD1, PRKD2, VAMP3, TRPC6, CCAR1, MMP12, CNMD, TYW1, NRN1, IL17D, SLC25A41, ARHGAP9, ACBD7, PRC1, KIAA0232, FSHR, SLC30A8, CGA, PXYLP1, DLC1, EQTN, PHF7,
GLRX2, POU5F1, HTR4, CLPSL2, FXYD3, CXXC1, DUSP23, FAM13C, CEP112, HJV, DCAKD, BRDT, SYK, NUDT13, ZNF628, RALGAPA2, SLC7A13, SEMA3D, PRDM11, SSBP1, HGD, KCNH8, CPLANE2, SLC25A27, LYRM4,
PPP1R3B, NWD2, BABAM2, LIN28B, FNDC8, TNFSF4, TEKT4, FGG, CRLF1, SCN3A, PUDP, SPOCK3, IFT43, TMEM127, ROBO1, LAMC3, HOATZ, RSL1D1, CCNA1, MRPL33, EPHA1, ZNF787, TEKTL1, STXBP6, RAG1,
WFIKKN2, GGCX, SPACA7, LRP6, CCDC97, NUP98, GLOD4, TSSK4, CARMIL1, TERB2, INSL6, FAM167B, DNM2, ACOX1, RLN1, TLR9, GPT2, ULBP1, PIP5K1A, SLC2A4, FBXL13, TRMT1L, TBC1D25, NARF, NR3C1,
CFAP57, TMEM71, PDZD11, TAOK2, MMP8, DAND5, RAP1B, BTG4, TAB1, TRIM11, LRRTM4, PLOD2, ATP7B, ALX3, GLG1, RNF220, CATSPER3, DCPS, ARSJ, PIK3R6, NPR1, FAM217B, GRIN2D, MME, NECAB3,
CHST10, CHRNA3, SLC24A1, TNC, OR51F2, NOTO, MED28, LHFPL2, FFAR3, PRPF40B, DUSP22, DBX1, PYGL, C1orf50, BTLA, CFAP157, TUBGCP5, CYP2C8, ZNF579, STXBP4, LIN37, MED13, MRPS9, CFI, NPHS1,
STX5, VHL, TCF7L2, XRN1, C4orf33, ZBTB4, LHFPL3, ZNF18, USP34, CSRP3, SAXO5, RTCB, OR52L1, PTPDC1, ADGRF5, UTP18, HIP1R, OR10W1, GYS2, MYOM3, DPP7, PARVB, XRRA1, CYS1, BBX,
SOCS3, FFAR2, RBMS3, PAOX, EPHA7, NR2C2AP, CTNNBIP1, CIB4, PMPCA, KLF13, OR10A2, PRRG1, TREML2, KRT71, GRM6, ZNF23, PNN, FAM81B, GLB1L3, LYPD6, FGFBP3, NXT2, WDFY1, SPRY4, EPHA8,
C1QB, TOGARAM2, KRT76, LRRC3B, OPRM1, LYST, FDXR, ZNF512B, ZPBP, CHST14, TCF21, MYCBP, SELENOV, CCT2, PAQR3, RMC1, HMGCLL1, DNAJA3, GABPA, RFX6, CCNL1, GRK4, KCNU1, BRD1, ZNF277,
ZNF551, TNFSF13B, PI4KA, LEMD3, RAD1, CDC23, ATF4, CACNA2D4, PDE6B, GPR55, ATAD2, KRT40, CPSF1, LRRC46, FAF2, SYT8, RBIS, MLF1, PLIN1, CBFA2T3, RASL10A, ZCCHC17, MBD6, A3GALT2, DDX59,
VRK1, YWHAQ, DPEP2, MAP10, RFC1, YPEL4, MCUB, LOC100506944, PLA1A, DGKZ, BRCA2, GOT1L1, SMARCD1, NUBPL, ZCCHC18, SEC16B, MARK2, CD209, TBX22, DNAJC5B, MYO5C, TTC13, HGH1, FGB, KCNJ9,
DNAJC9, TMEM107, TEKT1, ZNF726, VPS45, MAST4, PTPN14, SLC25A21, CTNNB1, MED16, PPIE, SYCP2, NPVF, COMMD2, HPSE2, PRSS33, NTF3, ERICH6B, LY6G5B, ZNF354C, THADA, DALRD3, CDK5RAP3, MUSTN1, FZD5,
DHX35, TMEM87B, LRCOL1, CBX7, NR1H4, PAX1, RAD21, NTN4, MEGF11, LSG1, ALG3, RAB33A, KLRB1, RBPMS2, FREY1, LDHD, PLCXD2, ADAMTS3, TNFRSF25, REEP2, SLC38A5, TGM6, GUCY2D, RHOBTB2, CNST,
TAS2R41, LIPK, C19orf53, ATG13, CD69, HMBS, NIM1K, METTL15, CNOT8, BLTP2, LRCH2, ARMCX6, ABHD17C, NRM, SELP, SSC4D, DCSTAMP, SERPINA7, RWDD4, ACSS1, GPN1, ADGB, SFI1, SPSB3, WDR33,
DDX31, OR4K1, ID3, BACE2, PCDHB8, GBP6, DTL, CCDC169-SOHLH2, MFSD1, CBFB, CLEC4G, WWTR1, CLVS2, EME1, HPN, EVPL, SAXO6, UNC45B, UAP1L1, RHBDL3, PCDH10, DNAJC25, KLK12, WDR43, LCN2,
SNX31, FZD7, ABCA12, TEX38, HBEGF, PDE6C, PRAP1, GABBR1, MS4A8, FOXS1, GTSF1, HES3, RNF111, TBC1D10C, SEPTIN12, ZNF689, SHPRH, DLGAP5, GRIP1, MPHOSPH10, CIITA, EMG1, AMIGO2, SPA17, MED25,
PIRT, COL12A1, POLQ, VANGL1, FUBP3, MAP3K6, GPALPP1, SLC29A1, DAPK1, MTUS2, INTS14, CDKL1, MIA, BBS9, MGA, SMCO1, PLPP4, MAOA, POLR2F, CHFR, ZNF384, TBP, ZAP70, OBI1, TOLLIP,
DDX11, ACOT1, AURKAIP1, FAM3B, DSG4, OR10Q1, RRAS, CCL24, PNKP, PRSS41, FBXO25, GIGYF2, BEX4, CNPY4, TTC16, KCTD14, ABCC4, WIF1, CACFD1, SHOC1, TDRD6, RB1CC1, S100A8, EHF, CERS6,
ZNF423, LRP1B, GPRC5A, SETX, LAT2, KLHL34, C8orf76, SLC15A4, DNAL1, OGFOD2, C10orf53, ANKRD1, RSAD2, ADCK5, ZSWIM4, LINGO2, CNTN5, CHCHD4, PRSS45P, KRT75, SLC35E2B, MRPL9, RNASE9, COL5A3, MYO15A,
FAM20A, DNAJC6, SCAF11, ACMSD, ELK4, GSX2, SEPTIN10, STK33, RAD50, CHM, CDK7, ZBTB11, TMEM150A, AXIN2, CCL3L3, TMEM171, PCDH9, ETFBKMT, AGPAT2, ING2, TDO2, SENP2, ZDHHC18, AHDC1, HIGD1A,
UBALD2, PRG2, KCTD8, ZNF566, GSAP, ACTN2, TKTL2, MED17, CAPN15, POPDC1, ATG4B, GGNBP2, C1S, NFKB2, FAM169A, LY6G6C, SLITRK6, NTNG1, UBE2E3, LBR, DNMT3L, THSD7B, RPP25L, SIGLEC1, GABBR2,
ANKLE1, FUT7, PLEK, ZNF518B, HIGD1C, NPTX2, KCTD20, PRF1, UGT3A1, CHST2, HIF3A, FGD5, AGXT2, ZC3H12A, TRNT1, CACUL1, USP53, DSP, PPP1R3F, TROAP, STX12, CXCL2, RFX3, MORN2, SNX29,
C8orf58, AIPL1, CD3E, XKR9, F2RL2, CHORDC1, SMAD5, GNAI3, SLC37A2, KCNK5, MITD1, KLHL21, ZDHHC22, HTR2C, POLR2A, UBQLN2, GPR179, MATCAP1, REG1B, PCGF3, MRGBP, TRIM10, LRFN5, KDM4C, BPIFB4,
LCORL, TXN2, DOT1L, GPBP1L1, CAV3, FSIP1, KAT7, CFAP141, SERPINB12, LOC101929327, SUPT16H, UPK3B, RAPSN, ADRA2C, MAGEB18, NAA25, KLK14, BCDIN3D, CHRNB3, TAF1, CACHD1, PROX1, COL15A1, NCK2, PDS5A,
SLC46A2, OR4K2, OR1L6, TRAPPC11, EEF1G, DDX18, SLC51B, C1RL, PDXK, LIN9, L1CAM, GGN, SHISA9, EZH2, HSPA12B, DAPP1, CST7, IGF2R, RSPO3, IRX2, CIRSR, WDR36, ZNF608, ZWILCH, SYPL2,
PBK, ALX4, RAMP3, DGKI, MRPL38, NEK7, CCL25, SMYD3, RNF114, RBBP5, CTNS, TRMO, MAST2, CCDC89, TP73, PPP1R26, PDIA2, TECTA, SPATA25, AGO2, NUP85, VWA3B, DENND6A, HBP1, TRIT1

Low expression (693):
ADH7, FAM149B1, SDCBP2, UBE2F, ZNF580, AHSG, EMILIN2, DEPP1, PAFAH2, PRKCI, CTF1, NRAS, MELK, TNN, ROPN1L, RAB19, XPA, INTS7, BIK, PIPOX, FAIM, NUAK1, STC1, SLC16A8, SLC38A7,
F2, ACKR4, GALK1, CXCL16, UGT2B10, COL9A1, STN1, KCNE2, ERBB2, CCDC70, FOXP3, EPX, TMC2, ADAM19, SLC9A3, LACTB, TCIM, SINHCAF, MRPS12, CNTD1, MED23, S100A9, SGCD, HESX1, IL20RB,
ETAA1, CCKBR, DUOXA1, CRACR2A, KCNH3, SCYL3, TXLNA, MRPS2, POLR2B, SPON2, HTRA1, RAB7B, MDC1, NIPBL, ADAT2, CTH, S100A5, BBLN, SLC16A14, TAP2, TEX22, MAPKAP1, SLC10A7, SNRNP27, METRNL,
RUSC1, APLF, SCN11A, CREB3L3, TUT7, ETV6, MPZ, ST6GALNAC4, SLC16A4, NLRP10, TMEM140, ZZEF1, SLC28A2, SDF2L1, PROCR, CCDC14, MS4A6A, ATG10, INHBC, LCMT1, GTF2H2, KRT7, CCN5, MAPRE1, PEX11A,
TREML1, ZBTB7C, PROSER1, MTERF2, ADAMTSL5, EVA1A, SYCN, MMP11, PLA2G10, TMPRSS11E, NFU1, TGFBRAP1, EXOC3L4, ZNF454, TRAPPC2L, NR1I3, SKA2, CAMKMT, CCDC42, NASP, BCR, GNPDA2, PDE11A, AMZ1, PPM1J,
CDCP2, TBXA2R, DKKL1, CALN1, ARG1, KASH5, SFRP1, TRAT1, SHISAL2B, SLC68A1, IAPP, GSTM5, PRDM6, MYPN, EIF6, RFC3, GPT, ANKRD49, ATP6V1G3, LGALS2, SPATA16, ZNF691, ZNF654, EXOSC6, DIABLO,
ANKRD2, PADI1, DLX2, PRELID3A, VIL1, GPR143, CD4, ADAMTS14, TRAF3IP3, DET1, PTGIR, MUC6, OOSP2, BTN1A1, ADRA2A, ADGRF2P, TFAP2A, MNX1, SBSN, SSTR5, HCN1, HADHA, PARP3, TLR8, SSTR3,
F5, PCDHAC2, OVCA2, EZR, FBLN5, GOLT1A, KIT, SATB2, CRP, ACTN4, RARRES1, ZKSCAN8, ZRANB3, TXK, OR5A1, SELENOO, RNPEPL1, BTK, IMPG2, PPP1R7, STAT5B, MDFIC, PSMA8, FFAR4, ABCC1,
HCAR2, RNF185, NSUN5, HAO1, ZNF202, ZMAT5, JAK2, SLC31A1, CSNK2B, HTR3B, CRH, TIMD4, CHD9, CRISPLD2, YIPF6, MPZL2, DHRS11, FBF1, ANKRD16, CLIP4, QTMAN, CHPF, TRDN, S1PR4, GPR87,
ZG16, SPTY2D1, URGCP, ARHGAP25, NAA60, EIF3B, ATP6V0A4, ENY2, DMP1, PKD2, CMTM3, GPR84, CHD1, ZFAT, CRYBB1, STK31, AKAP6, ACADVL, SLC33A1, LRCH4, CLIC5, TCAF2, CANT1, MAGEA11, ADAMDEC1,
NIBAN1, MRPL32, SLC4A1, CFAP263, STKLD1, DHX29, RPP14, LSM2, NAA10, HELQ, TRIM25, ADM, MEP1A, TRIM60, DAZ2, SLC31A2, BRAT1, SRMS, KMO, IL17A, SLC16A6, RNF139, TMEM255B, LIAS, TEX56P,
AGTR1, PI15, CDC34, DCAF15, STEAP1, LYPD4, PABPC1L, BCL2L11, TBC1D2, ZC3HC1, RAB39A, SLCO4A1, THG1L, LARP7, HAPSTR1, ALKBH4, GFUS, MRPL4, EIF2A, SGCA, SMS, HAUS3, AKT2, OTOL1, F7,
NXPH4, COL23A1, SLC26A8, ZBTB48, ST6GALNAC6, PROC, GALNT11, PRKCZ, SERTAD1, PLBD1, CCKAR, ELOVL3, TMEM101, FAT1, SAMD4B, TIRAP, RRP36, IDNK, PRSS12, DPH7, PPP2CA, FGL2, GNAZ, IL18BP, DSCAM,
HOMER3, SPC24, VILL, RPUSD1, PUSL1, P3H1, THBD, RASSF6, SAMD15, FGF20, ETV3, ARFIP1, NOP10, MST1R, PPP1R9B, ADGRG3, CBY3, MELTF, SLA, MRPS35, PAICS, ALOX12B, SLC35F6, RHOB, ERCC3,
RPH3A, ZBTB46, SIL1, EEF1AKMT1, PIGM, SLC4A10, WWC2, SCN4A, RAB22A, ANKRD13C, BTG3, SLC30A4, CBX3, C1orf35, DCAF17, GNPTAB, PFKFB4, TRMT9B, LOC152586, NELFE, SLC43A1, PTPN20, ACADL, ART4, FBLN7,
DEPDC1B, STK40, EMD, GEN1, CAVIN2, SLC2A10, SOST, WNT7A, LRFN4, SYNRG, NAA30, PNPLA1, NQO2, NXNL2, ANKRD29, TNFRSF12A, ARX, MPG, DNAH10, SLC17A5, HMOX1, ABCA8, KCNIP1, HINFP, LRP2BP,
ADAM2, MCOLN3, TOR1B, SHISA5, TKFC, TERF1, FGFR1OP2, AP4B1, GIN1, CCDC157, PAX8, SMG5, JAML, ARAP1, DPH2, MSRB2, COX6B2, ECSIT, ATP12A, B3GALNT2, OSBPL6, GNAT1, PAPOLA, BOP1, PTPRT,
RND3, MTMR9, ZNF274, EEFSEC, GZMH, PHTF1, RNF115, TLR5, SH3BP5, DUSP2, ITPRIPL1, FSTL3, CENPH, GDF2, FBXO36, TMEM143, BID, P4HA2, CEP20, MBNL3, ARF4, TAF1D, TMEM14C, DNASE2, ARFGEF3,
LOC101929469, SLC35B2, TRH, MARCHF2, TXNDC8, YAP1, TSSK2, CTSK, RBCK1, PDPN, NCAPD2, PIP5K1C, PID1, SHROOM2, COPB2, FBRSL1, IL17RD, TUBA1B, NPHP4, ZCCHC4, PPARG, IL36R, TMEM218, KCNB2, ATP6V0D2,
PSEN2, TSSC4, MAP3K13, ZCWPW2, APPBP2, EDAR, TGS1, LRRC26, FOXD4, FHL2, MCEE, XK, COL6A1, SLC25A53, OPRD1, APEX1, COL14A1, KCNA10, LRRK2, RAB29, AP3S2, PER2, ARHGAP26, RAX, ABCF1,
CFAP20, CD302, LCP1, CKAP2L, PHACTR1, URB2, ACTBL2, UGP2, MAGEB5, FCMR, ACADS, GM2A, TMEM219, TASP1, PGBD1, DOK5, KIAA2013, OTP, CNBD2, RHOD, THOP1, RCAN1, CFAP298, ADRM1, KRTCAP2,
PROZ, COL20A1, HLA-A, COX11, SDF2, CD226, C5orf47, CENPQ, CERCAM, C3orf38, ILRUN, P2RX3, SHBG, CYP4F8, NFXL1, ARHGEF9, MRPL12, PPP2R2A, TWF2, EPS8L3, ALOX5AP, OAZ3, GLP2R, MFAP3L, TMEM39B,
RPS6KA6, TMEM267, UGGT1, LPAR3, ZDHHC3, TMCC3, MTF1, QPCT, OSGEPL1, EPS15L1, FBXL21P, TENT5D, TTC23, GLMP, MRPL52, OTULINL, GAB2, RUNDC1, KMT5C, PRPF8, IL20RA, CSRNP2, OAS1, MVP, BPIFB2,
MYO1F, CDC20, MYH11, CTNNAL1, LSMEM1, GZMK, NSMCE1, RBP4, CCDC80, GMFB, AQP5, SEPTIN1, FSCN2, MGST2, ARHGEF12, UBA7, MRGPRX3, UBXN11, PGR, C1orf74, TRMT5, XRCC6, CCDC102A, ACE2, STON2,
NTRK3, NAPA, PNPT1, TRAPPC1, MYDGF, PARVA, IGF2BP3, NOAZFP, LRRIQ1, ZDHHC13, STX19, AAR2, HDDC2, TGM1, ZNF438, SPTLC3, PLCE1, CKM, STYXL1, ACTB, TMPRSS11D, EIF4A3, ABCD4, PHKG1, ALDH1L2,
PMCH, GPN2, MEIS2, DPP3, IL7, GALNT4, BRD3, HOXD3, LNPK, VPS13A, USO1, ELL3, CYP1A2, APOC2, DDAH2, ZCCHC8, ERBB3, LMX1B, PDIA3, ESRP2, RAB2B, CD200R1, PSMD12, GPKOW, LEFTY1,
CXCR3, ZNF513, DBT, GAL3ST4, FURIN, SNRPB2, DNAJB12, PHPT1, CAMK2G, GTF2F2, NUBP1, HOXA3, HAX1, VIP, PSPH, MCRIP2, MYCT1, POLR3A, GBP3, MYH4, DPF2, FAM76B, NDST3, POU2F1, IFIT2,
WDFY4, GTF2H4, RBBP8, ZNF750, CDX2, ENTR1, PTAFR, C21orf91, SPMIP8, ABRAXAS2, SPIRE1, LOX, ENTPD6, ACSS3, LCK, SUCNR1, SCO1, PRR3
